BRCA tamoxifen resistant responsive
Homo sapiens, Enrichr library Enrichr Users Contributed Lists 2020

Set type: gene lists contributed by users
Resource: https://maayanlab.cloud/Enrichr

Genes (31):
- PTN (pleiotrophin)
- TNNC2 (troponin C2, fast skeletal type)
- CYP2A7 (cytochrome P450 family 2 subfamily A member 7)
- TRIM67 (tripartite motif containing 67)
- TMEM64 (transmembrane protein 64)
- GSTM5 (glutathione S-transferase mu 5)
- SCG2 (secretogranin II)
- ACSBG1 (acyl-CoA synthetase bubblegum family member 1)
- AKR1B15 (aldo-keto reductase family 1 member B15)
- ACSM1 (acyl-CoA synthetase medium chain family member 1)
- SKA2 (spindle and kinetochore associated complex subunit 2)
- HRNR (hornerin)
- CYP2A13 (cytochrome P450 family 2 subfamily A member 13)
- IGSF1 (immunoglobulin superfamily member 1)
- CYP2A6 (cytochrome P450 family 2 subfamily A member 6)
- COL2A1 (collagen type II alpha 1 chain)
- MLLT11 (MLLT11 transcription factor 7 cofactor)
- CNR1 (cannabinoid receptor 1)
- TMEM100 (transmembrane protein 100)
- RPPH1 (ribonuclease P RNA component H1)
- TRIM37 (tripartite motif containing 37)
- GSTCD (glutathione S-transferase C-terminal domain containing)
- XDH (xanthine dehydrogenase)
- LIPG (lipase G, endothelial type)
- FAM89A (family with sequence similarity 89 member A)
- USH2A (usherin)
- HPD (4-hydroxyphenylpyruvate dioxygenase)
- GPR26 (G protein-coupled receptor 26)
- AKR1B10 (aldo-keto reductase family 1 member B10)
- GSTM1 (glutathione S-transferase mu 1)
- TUBB2B (tubulin beta 2B class IIb)
